Disease: episodic ataxia type 6
Species: Drosophila melanogaster
Database: Alliance of Genome Resources disease annotations
Description: An episodic ataxia that is characterized by nystagmus and dysarthria, and has material basis in autosomal dominant inheritance of mutation in the SLC1A3 gene.
Identifier: DOID:0050994
Synonyms: EA6; SLC1A3-RELATED CONDITION
Parent terms: is a cerebellar ataxia; is a episodic ataxia
Evidence codes: IEA electronic annotation

Associated genes (1):
- Eaat1 (Excitatory amino acid transporter 1): implicated, CEA (P{UAS-Eaat1.PR.Venus}unspecified) PMID:27445142; CEA (Eaat1<SM2>|roo{}Eaat1<hypo>) PMID:31318331; CEA (roo{}Eaat1<hypo>) PMID:31318331; 1 more | implicated via orthology, IEA based on SLC1A3 (Hsa)
